Organism: Homo sapiens
Source: KEA3, STRING library
Content: functional partners from STRING

Associated proteins (1374):
A1BG-AS1, ABCB7, ABCC8, ABCG4, ACTA1, ACTL6B, ACTN2, ADAM11, ADAM22, ADAMTS3, ADAMTS4, ADCY1, ADCY2, ADCY3, ADCY4, ADCY5, ADCY6, ADCY7, ADCY8, ADCY9, ADCYAP1R1, ADD2, ADGRB3, ADGRD1, ADORA1,
ADRA2A, ADRA2B, ADRA2C, ADRB1, ADRB2, AFAP1, AFG3L2, AGA, AGPAT2, AIFM3, AKAP5, ALB, ALDH18A1, ALG1, ALG1L1P, ALG1L2, AMER2, AMPH, ANK1, ANK2, ANKRD24, ANKRD34C, ANO10, ANO3, ANXA7,
AP2A1, APBB1, APBB2, APC, APC2, APLP1, APOC1, APOC2, APOE, APP, APPL1, APTX, AQP4, AR, ARAF, ARC, ARHGAP26, ARHGDIG, ARHGEF25, ARHGEF26, ARMC9, ARNT2, ARPP21, ASIC1, ASIC2,
ASPHD1, ASPM, ASPNAT, ASTN1, ATCAY, ATF2, ATF4, ATF6B, ATL1, ATN1, ATP13A4, ATP1A2, ATP1A3, ATP1B2, ATP2A1, ATP2A2, ATP2A3, ATP2B2, ATP2B3, ATP6AP1, ATP6V0E1, ATP6V1G2, ATP8A2, ATRNL1, ATXN1,
ATXN10, ATXN1L, ATXN2, ATXN3, ATXN7, AVEN, AXIN2, B3GAT1, B4GALT6, BACE2, BAP1, BARHL1, BARHL2, BCAM, BCAN, BCAR1, BCL11B, BCL2L1, BCL3, BCL9L, BCS1L, BDNF, BEAN1, BHLHE22, BMAL1,
BRAF, BRINP1, BRINP2, BRSK1, BRSK2, BSCL2, BSN, BTK, C1QL2, C1QTNF4, C2CD4C, CA1, CA10, CA11, CA7, CA8, CABIN1, CABP1, CACNA1A, CACNA1B, CACNA1D, CACNA1E, CACNA1G, CACNA1I, CACNA2D1,
CACNA2D3, CACNB1, CACNB2, CACNB3, CACNB4, CACNG1, CACNG3, CACNG4, CACNG5, CACNG7, CACNG8, CADM2, CADM3, CADPS, CALB1, CALB2, CALCA, CALM1, CALM2, CALM3, CALN1, CALY, CAMK1G, CAMK2A, CAMK2B,
CAMK2G, CAMK2N2, CAMK4, CAMKV, CAP2, CAPN2, CARD10, CARD11, CARD14, CARNS1, CARTPT, CASK, CASKIN1, CASP3, CASR, CAVIN3, CBLN1, CBLN2, CBLN3, CBLN4, CCDC136, CCDC177, CCDC184, CCHCR1, CCK,
CCKBR, CCRL2, CD38, CD40, CD5, CD99L2, CDC37, CDC42, CDH22, CDK5R2, CDKN1A, CDR2, CDR2L, CEBPB, CEBPD, CEL, CELF1, CELF3, CELF4, CELF5, CEND1, CERS1, CHAT, CHCHD2, CHD5,
CHGA, CHGB, CHN1, CHP2, CHRM1, CHRNA4, CHRNB2, CHST1, CIAPIN1, CIC, CKM, CKMT1A, CKMT1B, CLCN1, CLEC2L, CLIP3, CLOCK, CLVS2, CMTM5, CNBP, CNIH2, CNKSR2, CNN1, CNN2, CNN3,
CNR1, CNTFR, CNTN1, CNTN2, CNTN6, CNTNAP2, CNTNAP4, COL1A1, COQ8A, CORO2B, CPAP, CPE, CPLX1, CPLX2, CPLX3, CPNE4, CPNE6, CPNE9, CPXM2, CREB1, CREB3, CREB3L1, CREB3L2, CREB3L3, CREB3L4,
CREB5, CREBBP, CRHR1, CRK, CRTAC1, CRYM, CSGALNACT2, CSPG5, CSRP3, CTCF, CTNNA2, CTNNA3, CTNNB1, CTNND2, CTXN1, CTXN2, CTXN3, CUX1, CYFIP1, CYFIP2, CYP2A13, CYP2A6, CYP2A7, CYP2J2, CYP7B1,
CYS1, CYTH2, DAB1, DAB2, DAB2IP, DACT1, DACT2, DACT3, DAGLA, DAO, DCLK1, DCX, DDHD2, DDN, DENND2C, DGKA, DGKB, DGKG, DGKI, DIRAS1, DIRAS2, DLG1, DLG2, DLG3, DLG4,
DLG5, DLGAP1, DLGAP2, DLGAP3, DMD, DMRTC1B, DMXL2, DNAJA1, DNAJB1, DNAJB6, DNAJC10, DNER, DNM1, DNM3, DOCK3, DOK3, DOK5, DPP6, DPYSL5, DRC5, DRD1, DRD2, DRD5, DRG1, DSCAML1,
DTNA, DUSP26, DVL1, DVL2, DVL3, DYNC1I1, E4F1, EEF1A2, EEF2K, EGF, EGLN1, EGLN2, EGLN3, EGR4, EIF4E, EIF4E1B, EIF4G2, ELAVL2, ELAVL3, ELAVL4, ELK1, ELMOD1, ELOVL2, EMX1, ENHO,
ENO2, ENTPD8, ENTREP2, EPB41, EPHA7, EPHB1, EPHX2, EPN1, ERC2, ERCC1, ERCC2, ERP44, EXOC5, EXTL1, EZR, F13A1, FA2H, FAIM2, FAM107A, FAM131B, FAM131C, FAM163B, FAM43B, FARSB, FBXL16,
FBXO2, FBXW7, FCGRT, FEZF2, FGF12, FGF14, FGF17, FGF19, FGF3, FMR1, FOS, FOXO3, FRMPD2, FRMPD4, FSTL5, FUT9, FXN, FXR1, FXYD7, FZD4, FZD7, GABBR1, GABBR2, GABRA1, GABRA2,
GABRA4, GABRA5, GABRA6, GABRB2, GABRD, GABRG1, GABRG2, GABRR3, GAD1, GAD2, GAL, GAL3ST3, GALNT13, GALNT17, GALNT9, GAP43, GBA2, GCM2, GDAP1L1, GDF1, GEN1, GFAP, GJA1, GJA10, GJA3,
GJA4, GJA5, GJA8, GJA9, GJB1, GJB2, GJB3, GJB4, GJB5, GJB6, GJB7, GJC1, GJC2, GJC3, GJD2, GJD3, GJD4, GLO1, GLRA1, GLRA2, GLRA3, GLRA4, GLRB, GLS2, GLUD1,
GNA11, GNAI1, GNAI2, GNAI3, GNAO1, GNAQ, GNAZ, GNB1, GNB2, GNB3, GNB4, GNB5, GNG10, GNG11, GNG12, GNG13, GNG2, GNG3, GNG4, GNG5, GNG7, GNG8, GNGT1, GNGT2, GNRH1,
GPM6A, GPM6B, GPR158, GPR176, GPR37, GPR37L1, GPR6, GPR62, GPR88, GRAP, GRAP2, GRAPL, GRB2, GRHL1, GRHL2, GRHL3, GRIA1, GRIA2, GRIA3, GRIA4, GRID1, GRID2, GRID2IP, GRIK1, GRIK3,
GRIK4, GRIK5, GRIN1, GRIN2A, GRIN2B, GRIN2C, GRIN2D, GRINA, GRIP1, GRIP2, GRK2, GRM1, GRM2, GRM3, GRM4, GRM5, GRM7, GRM8, GRP, GRPR, GSK3A, GSR, GUCA1C, GUCY1A2, GUK1,
GYS1, GYS2, GZMK, H2BC21, H3-7, HABP4, HAPLN2, HAPLN4, HASPIN, HCN1, HCN2, HCRT, HELZ, HEPN1, HHATL, HID1, HINT1, HIPK4, HLA-A, HMGB1, HNRNPC, HOMER1, HOMER2, HOMER3, HPCA,
HPCAL4, HRAS, HRH3, HS3ST4, HS6ST3, HSP90AA1, HSPA1A, HSPA4, HSPA8, HTN3, HTR1A, HTR1E, HTR2A, HTR2B, HTR2C, HTR5A, IBTK, IGF1, IGF2BP2, IGFBP5, IGLON5, IGSF21, IKBKE, IL1B, IL6,
INA, INHA, INHBB, INS, INSR, IPCEF1, IQCB1, IQSEC3, IRS1, ITGB1, ITGB2, ITGB3, ITGB4, ITGB5, ITGB6, ITGB7, ITGB8, ITPKA, ITPKB, ITPR1, ITPR2, ITPR3, JAKMIP3, JPH1, JPH3,
JPH4, JUN, KAT5, KCNA1, KCNA2, KCNA4, KCNC1, KCNC2, KCNC3, KCND2, KCND3, KCNF1, KCNG4, KCNH1, KCNH3, KCNH5, KCNIP1, KCNIP2, KCNIP4, KCNJ10, KCNJ12, KCNJ14, KCNJ4, KCNJ6, KCNJ9,
KCNK1, KCNK12, KCNK4, KCNK9, KCNMB1, KCNMB4, KCNN1, KCNQ2, KCNQ3, KCNS1, KCNT1, KCTD16, KCTD8, KDM1A, KIAA0319, KIF1A, KIF5A, KIF5C, KLC2, KLHL1, KLHL32, KLK6, KNCN, KNDC1, KPNA2,
KRAS, KRT222, KRT31, KSR2, L1CAM, LARGE1, LDB3, LGALS1, LGI1, LGI3, LGI4, LHFPL4, LIN7C, LINGO1, LMAN1L, LMNA, LMTK3, LNX1, LOC102724560, LPIN1, LPIN2, LPIN3, LRFN2, LRFN5, LRGUK,
LRRC3B, LRRC4B, LRRTM1, LRRTM3, LRTM2, LY6H, LYN, MAG, MAGEE2, MAGI3, MAP1A, MAP1B, MAP2, MAP4K4, MAP6, MAPK1, MAPK10, MAPK3, MAPK4, MAPK8, MAPK8IP1, MAPK8IP2, MAPT, MARCHF11, MARCKS,
MAST1, MAVS, MBNL1, MBP, MCF2L, MED13, MEPE, MGAT5B, MINK1, MMACHC, MMD2, MOBP, MOG, MORC1, MPDZ, MPP1, MPP2, MPP3, MPP4, MPP7, MPPED1, MRAS, MRPL22, MT3, MTMR1,
MTNR1A, MTOR, MTPAP, MYH1, MYH10, MYH11, MYH13, MYH14, MYH15, MYH2, MYH3, MYH4, MYH6, MYH7, MYH7B, MYH8, MYH9, MYO10, MYO15A, MYO16, MYO18A, MYO18B, MYO19, MYO1A, MYO1B,
MYO1C, MYO1D, MYO1E, MYO1F, MYO1G, MYO1H, MYO3A, MYO3B, MYO5A, MYO5B, MYO5C, MYO6, MYO7A, MYO7B, MYO9A, MYO9B, MYOG, MYRIP, MYT1, MYT1L, NACAD, NAP1L2, NAP1L3, NCAN, NCF1,
NDRG4, NDUFA3, NDUFAB1, NEBL, NECAB1, NECAB2, NECAB3, NEFH, NEFL, NEFM, NELL1, NELL2, NEUROD4, NEUROD6, NFASC, NFATC2, NFE2L2, NFKB1, NFKB2, NFKBIA, NGB, NGEF, NGF, NKAIN2, NKG7,
NKX2-5, NLGN3, NLRP12, NMNAT2, NOL4, NOP56, NOS1, NOS1AP, NOVA1, NOVA2, NOXA1, NPAS2, NPTX2, NPTXR, NPY, NRAS, NRG3, NRGN, NRK, NRXN1, NRXN2, NRXN3, NTRK2, NTS, NTSR2,
NUMB, NWD2, NXPH1, NXPH3, NYAP1, OCLN, OGDHL, OLFM1, OLFM3, OLIG1, OLIG2, OPALIN, OPCML, OPN4, OPRD1, OPRK1, OPRL1, OPRM1, OR14I1, OTUD7A, PA2G4, PABPC1L2B, PACSIN1, PALS1, PALS2,
PAQR6, PARD3, PARD3B, PARD6A, PARD6B, PARK7, PARP11, PATJ, PAX3, PAX8, PC, PCDH8, PCDHAC2, PCDHB2, PCLO, PCP4, PCP4L1, PCYT1B, PDE1B, PDE2A, PDE6A, PDGFB, PDIA2, PDLIM2, PDLIM5,
PDYN, PDZD2, PDZD4, PEBP1, PENK, PEPD, PFKFB1, PFKFB2, PFKFB3, PFKFB4, PHYHIP, PHYHIPL, PIANP, PIBF1, PICK1, PIK3C2A, PIK3C2G, PIK3CG, PIK3R1, PIK3R2, PIK3R3, PIP5K1C, PIRT, PITPNA, PITPNB,
PITPNC1, PITPNM1, PITPNM2, PITPNM3, PITX1, PIWIL1, PKM, PLA2G12A, PLA2G12B, PLA2G1B, PLA2G4A, PLA2G4B, PLA2G4C, PLA2G4D, PLA2G4E, PLA2G4F, PLA2G6, PLCB1, PLCB2, PLCB3, PLCB4, PLCD1, PLCD3, PLCD4, PLCE1,
PLCG1, PLCG2, PLCH1, PLCH2, PLCZ1, PLD1, PLD2, PLEC, PLEK, PLEKHB1, PLEKHG4, PLEKHH3, PLK5, PLP1, PLPPR1, PLRG1, PMP2, PNCK, PNMA2, PNMA3, PNMA6A, PNMA8B, PNPLA6, PNPLA7, PODNL1,
POLG, POMZP3, PORCN, POU3F3, PPFIA2, PPFIA3, PPFIA4, PPIL4, PPP1CB, PPP1R12C, PPP1R14A, PPP1R1A, PPP1R1B, PPP2CA, PPP2CB, PPP2R1A, PPP2R1B, PPP2R2A, PPP2R2B, PPP2R2C, PPP2R3B, PPP2R5E, PPP3CA, PPP3CB, PPP3CC,
PPP3R2, PQBP1, PRKAR1B, PRKAR2B, PRKCA, PRKCB, PRKCD, PRKCE, PRKCH, PRKCQ, PRKCZ, PRKD1, PRKD2, PRKD3, PRPF31, PRR18, PRR35, PRRT1, PRRT2, PSD, PSD2, PSMA6, PTBP1, PTK2, PTK2B,
PTPA, PTPN1, PTPN5, PTPN6, PTPRA, PTPRE, PTPRN, PTPRR, PTPRT, PTPRZ1, PVALB, RAB3A, RAB3C, RAB6B, RACK1, RAD23B, RADIL, RAF1, RAG1, RALYL, RANBP10, RANBP9, RAP1A, RAP1GAP, RAPGEF4,
RARA, RARB, RASAL2, RASD2, RASGEF1C, RASGRF1, RASGRF2, RASIP1, RB1, RBFOX1, RBFOX3, RBM17, RCOR3, RDH13, REEP1, REEP2, RELA, RESP18, RFPL1, RGS17, RGS2, RGS20, RGS4, RGS5, RGS7,
RGS7BP, RGS8, RHBDL3, RIGI, RIMBP2, RIMS1, RIMS3, RIMS4, RIPPLY2, RIT2, RNF112, RORA, RP9, RPH3A, RPL13A, RPRML, RRAS, RRAS2, RSPO2, RTN1, RTN4, RTP5, RUNDC3A, RXRA, RXRB,
RXRG, RYK, RYR1, RYR2, SACS, SAMD14, SARM1, SATB2, SCAMP5, SCARB2, SCG3, SCG5, SCGN, SCML2, SCN1A, SCN2A, SCN2B, SCN3A, SCN4B, SCN8A, SCRT1, SCRT2, SCTR, SDC2, SDC4,
SEPTIN3, SEPTIN4, SERPINA3, SERTM1, SETX, SEZ6, SEZ6L, SH3GL2, SHANK1, SHANK2, SHC1, SHC2, SHC3, SHISA6, SHISA7, SHISA8, SHOX2, SIT1, SIX5, SLC12A5, SLC17A6, SLC17A7, SLC17A8, SLC1A1, SLC1A2,
SLC1A3, SLC1A6, SLC1A7, SLC22A17, SLC24A2, SLC27A5, SLC32A1, SLC33A1, SLC39A12, SLC45A1, SLC4A10, SLC5A11, SLC6A1, SLC6A13, SLC6A17, SLC6A3, SLC6A5, SLC6A7, SLC8A2, SLC9A1, SLC9A2, SLITRK1, SLITRK3, SMIM43, SNAP25,
SNAP91, SNCA, SNCB, SNCG, SNTA1, SOHLH1, SORCS3, SOWAHA, SOX10, SOX8, SP1, SPART, SPAST, SPG11, SPG21, SPG7, SPHK1, SPHK2, SPHKAP, SPOCK3, SPPL2C, SPTAN1, SPTBN2, SPTBN4, SRA1,
SRC, SRCIN1, SRPK3, SRRM3, SRRM4, SST, SSTR4, ST8SIA1, ST8SIA3, STK11IP, STMN2, STMN4, STX1A, STX1B, STX4, STXBP1, STXBP2, STXBP3, STXBP5L, SUCLG1, SULT4A1, SV2A, SV2B, SYN1, SYN2,
SYNDIG1, SYNDIG1L, SYNE1, SYNGAP1, SYNGR1, SYNGR3, SYNPR, SYP, SYT1, SYT13, SYT14, SYT16, SYT2, SYT3, SYT4, SYT5, SYT7, SYT9, TAC1, TAC3, TACR1, TAFA1, TAFA5, TAGLN2, TAGLN3,
TBK1, TBL1X, TBP, TBXA2R, TCEAL2, TCEAL5, TCEAL6, TCF7L1, TCF7L2, TDP1, TFPT, TGM1, TGM5, TGM6, TH, TIAM1, TK2, TMEFF2, TMEM130, TMEM132D, TMEM132E, TMEM151A, TMEM151B, TMEM178A, TMEM179,
TMEM229A, TMEM235, TMEM240, TMEM278, TMEM59L, TNFSF13B, TNIK, TNNT1, TNNT2, TNNT3, TNR, TOP2A, TOP2B, TPPP, TRAF6, TRAF7, TRIM5, TRIM52, TRIM9, TRPA1, TRPC1, TRPC3, TRPC4, TRPC5, TRPC6,
TRPC7, TRPV1, TRPV4, TRRAP, TSC1, TSPAN7, TSPAN8, TTBK1, TTBK2, TTC9B, TTF1, TTF2, TTPA, TUBB4A, TWNK, U2AF1, U2AF1L4, UBASH3A, UBASH3B, UBB, UBE2QL1, UBE2T, UCHL1, UCHL5, UNC13A,
UNC5A, UNC79, UNCX, USH1C, USP24, USP34, USP9X, VAMP1, VAT1L, VCP, VSNL1, VSTM1, VSTM2A, VSTM2B, VSTM2L, VTN, VWA5B2, VWC2L, WASHC5, WDR31, WDTC1, WIF1, WNT3A, WNT5A, WNT6,
WNT7B, WRN, WSCD2, XKR7, YWHAB, YWHAE, YWHAG, YWHAH, ZCCHC12, ZDHHC22, ZFPM2, ZFYVE26, ZIC1, ZIC2, ZIC4, ZMYND8, ZNF132, ZNF169, ZNF470, ZNF471, ZNF488, ZNF582, ZNF592, ZP3

Kinase: PRKCG (protein kinase C gamma)
